Astrocyte, Spinal cord
Homo sapiens, CellMarker 2.0

Cell Ontology: CL:0000127
Papers: Interrogation of the microenvironmental landscape in spinal ependymomas reveals dual functions of tumor-associated macrophages. Nature communications 2021 (PMID 34824203) | Isolation of neural stem cells from the spinal cords of low temperature preserved abortuses. Journal of neuroscience methods 2006 (PMID 16682082) | Single-cell analysis reveals dynamic changes of neural cells in developing human spinal cord. EMBO reports 2021 (PMID 34605607)
Tissue: Spinal cord
Condition: normal

Marker genes (4):
- GFAP (glial fibrillary acidic protein): experiment (PMID 16682082, 34605607, 34824203)
- AQP4 (aquaporin 4): experiment (PMID 34605607)
- ALDH1L1 (aldehyde dehydrogenase 1 family member L1): experiment (PMID 34605607)
- AQP1 (aquaporin 1 (Colton blood group)): experiment (PMID 34824203)
